# Nephrosclerosis

Organism: Homo sapiens
Source: Harmonizome dataset DisGeNET Gene-Disease Associations
Set type: disease
Association: gene-disease associations curated from genetic association studies
Measurement: genetic association by data aggregation from genome-wide association and other genetic association studies

Genes (40):
ALOX5 CXCR4 CLIC4 MPO IL17A VEGFA CHGA FGFR2 ALB COL3A1 ANGPT2 MLYCD COL1A1 MYH9 S100A4 ACE REN FGF2 MUC1 BMP5 NTRK1 HIF1A BGN HIPK2 CYP4A11
AGT FGFR3 TPM3 FGF10 ACTA2 DCN VPS51 ACTN4 NPHS2 TGFB1 CXCL12 ALPK1 LTB4R APOA2 SYNPO

Link: https://www.disgenet.org/browser/0/1/0/C0027719
